Organism: Schizosaccharomyces pombe
Source: PomBase single-locus phenotype annotations

Genes whose perturbation gives this phenotype (1):
- mmi1 (YTH family RNA-binding protein Mmi1): mmi1delta (deletion, Chromatin immunoprecipitation experiment) PMID:31269446

Phenotype: abolished protein localization to chromatin at lncRNA gene
A cell phenotype observed in the vegetative growth phase of the life cycle in which the localization of a protein to chromatin at one or more lncRNA genes is abolished.
Identifier: FYPO:0007215
Synonyms: abolished protein localisation to chromatin at lncRNA gene during vegetative growth; abolished protein localization to chromatin at long non-coding RNA gene; protein localization to chromatin at lncRNA gene abolished
Parent terms: is a abolished protein localization to chromatin during vegetative growth
